Gene list: PMC2771724__F3
Species: Homo sapiens
Database: Harmonizome dataset PFOCR Pathway Figure Associations 2024
Description: Dopamine Receptor Signaling: Genes differentially expressed in the NAC of LE vs (Pathway Figure Optical Character Recognition, )
Study: PMC2771724
Link: https://pfocr.wikipathways.org/figures/PMC2771724__F3.html
Set type: pathway
Association: protein-pathway associations extracted from figures in published literature
Measurement: association by literature curation

Genes (7):
- COMT (catechol-O-methyltransferase)
- DRD1 (dopamine receptor D1)
- DRD2 (dopamine receptor D2)
- MAOB (monoamine oxidase B)
- PDE10A (phosphodiesterase 10A)
- PPP1R3C (protein phosphatase 1 regulatory subunit 3C)
- PRKAG2 (protein kinase AMP-activated non-catalytic subunit gamma 2)
